Phenotype: increased protein phosphorylation during mitosis
Species: Schizosaccharomyces pombe
Database: PomBase single-locus phenotype annotations
Description: A cellular process phenotype observed in the vegetative growth phase of the life cycle in which the phosphorylation of one or more specific proteins, or of specific protein sites, occurs to a greater extent than normal during mitosis.
Identifier: FYPO:0004355
Synonyms: increased protein phosphorylation during mitosis during vegetative growth; increased protein phosphorylation during mitotic nuclear division; increased protein/peptide phosphorylation during mitosis
Parent terms: is a increased protein phosphorylation during vegetative growth
Child terms with annotated genes: increased protein phosphorylation during mitotic exit (1)

Genes whose perturbation gives this phenotype (5):
- clp1 (Cdc14 family protein phosphatase Clp1): clp1delta (deletion, Western blot assay) PMID:18378776; clp1delta (deletion, Western blot assay) PMID:15128870; clp1-C286S (amino_acid_mutation, Not assayed or wild type, Western blot assay) PMID:18378776
- ppb1 (calcium-dependent serine/threonine protein phosphatase calcineurin catalytic subunit Ppb1): ppb1delta (deletion, Electrophoretic mobility shift assay data) PMID:30332655
- top3 (DNA topoisomerase III): top3+ (wild_type, Knockdown, Western blot assay) PMID:15340008
- cdc16 (two-component GAP Cdc16): cdc16-116 (amino_acid_mutation, Not assayed or wild type, Western blot assay) PMID:12546793
- mid1 (anillin-related medial ring protein Mid1): mid1delta (deletion, Western blot assay) PMID:18378776; mid1delta431-481 (partial_amino_acid_deletion, Not assayed or wild type, Western blot assay) PMID:18378776

Further genes annotated to more specific terms (1):
par1
